achromatopsia 3
Homo sapiens, Alliance of Genome Resources disease annotations

An achromatopsia that has material basis in homozygous or compound heterozygous mutation in the CNGB3 gene on chromosome 8q2.

Identifier: DOID:0110008
Synonyms: ACHM1; ACHM 3; ACHM3; Achromatopsia (cone degeneration, hemeralopia); Achromatopsia with myopia; CNGB3-RELATED DISORDER
Parent terms: is a autosomal recessive disease; is a achromatopsia
Evidence codes: IAGP association of genotype and phenotype; IEA electronic annotation

Associated genes (1):
- CNGB3 (cyclic nucleotide gated channel subunit beta 3): implicated via orthology, IEA based on Cngb3 (Mmu) | implicated, IAGP
